Transcription factor: Foxp2 (forkhead box P2)
Species: Mus musculus
Database: DoRothEA
Confidence scale: A (highest, curated) to E (lowest, predicted from motifs or co-expression)

Confidence C, negative mode of regulation (34):
Acot7 Arhgef4 Cdkn1a Cntnap2 Dip2c Foxo3 Fyn Gnas Hivep3 Igf1r Klhl23 Meis2 Met Mgat1 Mxi1 Nectin2 Neto1 Nr3c1 Pbx1 Plekha5 Ptch1 Rbfox2 Ripor1 Rora Runx1
Slc1a5 Slc8a2 Stat1 Tcf4 Tfap4 Tgif1 Trio Zbtb4 Zfp395

Confidence C, positive mode of regulation (1):
Plaur
